microRNA set: regulation of fatty acid oxidation (GO:0046320)
Species: Homo sapiens
Database: miEAA, GO Annotations indirect mature

microRNAs (21):
- hsa-miR-1827
- hsa-miR-1252-3p
- hsa-miR-16-5p
- hsa-miR-3125
- hsa-miR-2467-3p
- hsa-miR-26b-5p
- hsa-miR-4785
- hsa-miR-6847-5p
- hsa-miR-5680
- hsa-miR-1-3p
- hsa-miR-335-5p
- hsa-miR-122-5p
- hsa-miR-182-5p
- hsa-miR-6859-5p
- hsa-miR-7160-5p
- hsa-miR-3678-3p
- hsa-miR-103a-3p
- hsa-miR-3916
- hsa-miR-4663
- hsa-miR-8077
- hsa-miR-3907
